# kallikreinkinin

Organism: Homo sapiens
Source: Harmonizome dataset GeneRIF Biological Term Annotations
Set type: biological term
Association: gene-biological term associations from literature-supported statements describing functions of genes
Measurement: association by literature curation

Genes (9):
- ACE (angiotensin I converting enzyme)
- ACY1 (aminoacylase 1)
- ADM (adrenomedullin)
- BDKRB1 (bradykinin receptor B1)
- BDKRB2 (bradykinin receptor B2)
- EDN1 (endothelin 1)
- F12 (coagulation factor XII)
- KLK1 (kallikrein 1)
- KNG1 (kininogen 1)
